TG(20:5(5Z,8Z,11Z,14Z,17Z)/20:4(5Z,8Z,11Z,14Z)/o-18:0)
Homo sapiens, Harmonizome dataset HMDB Metabolites of Enzymes

Link: http://www.hmdb.ca/metabolites/HMDB55764
Set type: metabolite
Association: protein-metabolite associations by manual literature curation
Measurement: association by literature curation

Genes (34):
MTTP, MOGAT3, LIPA, CEL, PLB1, APOA1, LIPG, LPL, APOE, CES1, DGAT2, PNPLA3, MOGAT1, SLC27A1, PNLIP, APOA5, LIPC, PNPLA4, LIPF, PNLIPRP2, CPT2, MOGAT2, MGLL, APOA4, CETP,
CPT1A, CD36, LIPE, CPT1B, APOB, P4HB, DGAT1, PNLIPRP1, APOC3
